Gene set: TCF4
Species: Homo sapiens
Database: Enrichr library BioPlex 2017
Set type: proteins that physically interact with the named protein or belong to its complex
Resource: http://bioplex.hms.harvard.edu/

Genes (23):
ARFGAP2, CBFA2T3, FERD3L, GSE1, HEXIM2, HMG20A, ID1, ID2, ID3, ID4, MESP2, MYF6, MYOG, NES, NEUROD1, NEUROG3, RUNX1T1, SGF29, TCF12, TCF24, TCF3, TWIST1, TWIST2
